Streptomyces himastatinicus ATCC 53653: curated Gene Ontology annotations
Source: UniProt-GOA
Evidence codes: ISS sequence or structural similarity

terpene metabolic process (biological process, GO:0042214)
- SSOG_08874 (Geranyl diphosphate 2-C-methyltransferase): involved in, ISS
- SSOG_08875 (Terpene synthase): involved in, ISS

C-methyltransferase activity (molecular function, GO:0008169)
- SSOG_08874: enables, ISS

S-adenosylmethionine-dependent methyltransferase activity (molecular function, GO:0008757)
- SSOG_08874: enables, ISS

terpene synthase activity (molecular function, GO:0010333)
- SSOG_08875: enables, ISS
